Gene list: GOBP_NLRP1_INFLAMMASOME_COMPLEX_ASSEMBLY
Species: Mus musculus
Database: MSigDB 2026.2.Mm, GO biological process
Description: NLRP1 inflammasome complex assembly
Exact source: GO:1904784

Members (9):
Dpp8 Dpp9 Map2k3 Map2k6 Map3k20 Mapk11 Mapk14 Nlrp1a Nlrp1b
